SW900
Homo sapiens, Harmonizome dataset GDSC Cell Line Gene Expression Profiles

Set type: cell line
Association: gene-cell line associations by differential expression of gene across cell lines
Measurement: gene expression by microarray

High expression (104):
RASL10A, DDX41, UBE2K, TMEM156, OASL, CHMP6, PLEKHB2, HIGD2A, WDR1, ZC3HAV1, GPRC5C, RMND5B, FOSL2, ABR, CSGALNACT2, WFS1, COPS8, NHP2, ACADVL, RUFY1, RPH3AL, KRT75, IDS, PLEKHA5, POLR2A,
GABARAP, MYO1C, ADGRF5, ADAR, PRPF8, LMAN2, CCDC92, FAF2, TBC1D22A, SQSTM1, LSP1, SCARF1, SGSM2, GEMIN7, POLR2E, BRD1, ETNK1, SPDL1, IKBKG, GAS2L1, ACTN4, CANX, KLRC3, TRAPPC12, CDC42EP3,
FAM89B, ARHGAP35, ATP6V0E1, LPCAT1, CLASP1, PTGER1, F13A1, TCN2, TMEM11, TMEM109, AKAP10, HNRNPAB, DVL2, ETV1, TNFRSF1A, TOR1AIP2, DDX11, SLC4A2, DPM3, SAP130, DDX24, PSAP, CLDN10, PNKP, NF2,
FOXM1, GUK1, ASPH, SLC15A3, HERC6, BAG3, TRIO, USP22, PCDH7, SCN1B, ZNRD2, GTSE1, TMED9, NDUFC2, HTR7P1, CIT, FSTL4, RPA1, COMMD4, RANBP17, MGAT1, CAPN2, AHR, YARS2, PF4,
WBP11, TMEM127, NDUFA9, CLTB

Low expression (112):
MOSPD2 B3GNT2 ZNF24 ZBTB6 NF1 RNF138 AKR1A1 ELP4 NBR2 PSMA1 PIK3C2A MFN1 RNF13 NUP160 NDUFS3 HDAC3 CLDN15 PPP1R2 GLUD1 FBXO3 TFAP4 GIPC2 ATG13 DPH2 DHX35
VPS8 PEX12 SORD EIF3M PTDSS2 CAPRIN1 NUP98 IFNA16 APIP SIAH2 CRELD1 WAPL SNIP1 RAB9A SLC7A9 AVIL ZCCHC10 MTAP TSEN2 PDPR FAN1 AR LIG4 PRMT3 PSMC3
DNAJC24 IKZF5 MGC12488 AIFM1 IPO7 H2AC11 API5 DLG1 CLCA1 RAD23B PIK3C3 TSG101 OGT KCNJ14 RLBP1 OR7E47P NAA15 TBL1XR1 NCBP2 IQCK EIF3F EXT2 RTF1 SMAD2 TRMT13
NMD3 IRF8 RPL17 GOLGA8B TJP3 BRD7 FXYD3 SMG1 MRPS15 SLC39A6 GLRA3 MTCH2 TNNI3 POLR3E KCTD20 KAT8 MED7 RRAGB CD3E NAT10 EIF4G2 YAF2 PLAC1 PAFAH2 TMEM41B
EIF4A2 COPG2IT1 MEX3C SENP6 PCSK6 PWP2 GRK2 RPF1 DDO ZBTB11 TIMM9 MRM1
